# protein kinase C binding (GO:0005080)

Organism: Caenorhabditis elegans
Source: WormEnrichr library GO Molecular Function GeneRIF Predicted zscore
Set type: genes predicted for the term from their co-expression with genes already linked to it

Genes (200):
ain-2, alg-2, ani-1, arf-1, asd-1, bath-9, baz-2, bed-1, bed-2, bet-2, C05D9.7, C33A11.2, cam-1, cbp-1, ccf-1, ccm-3, ccr-4, cdc-14, cdc-25.2, cdl-1, cec-8, ced-4, ced-9, ceh-20, ceh-58,
cfim-1, chd-3, chdp-1, chk-2, cht-1, citk-1, cks-1, cnt-2, coh-1, cpf-2, crb-1, csk-1, cya-1, cyk-4, daf-1, daf-19, dcap-2, ddr-2, dhhc-1, dnsn-1, dpff-1, dpy-21, dpy-27, EEED8.15, efn-4,
elks-1, elof-1, exc-4, eya-1, F12F6.1, F13C5.2, F31A3.5, F33E2.5, F38B7.3, F39G3.3, F47G4.4, F52D10.2, F53H1.4, F54D5.5, F59E12.1, fbxc-51, flcn-1, fust-1, gei-4, gfi-3, gfl-1, grld-1, hcp-3, hcp-6, hel-1,
his-24, his-72, hlh-2, hmg-1.1, hmg-1.2, hmg-11, hmp-1, hmp-2, hpl-1, hrpa-1, hrpf-2, hrpr-1, hst-6, htz-1, icp-1, igcm-3, ing-3, inx-3, jmjd-2, K10C3.4, kal-1, klp-7, lag-1, let-418, let-526,
let-99, lin-66, lsd-1, lsy-2, lsy-22, M01E5.3, mab-20, madf-2, mafr-1, mbk-2, mcd-1, mcm-7, mdt-8, mec-8, mei-1, mep-1, mig-14, mrg-1, nfyb-1, nhr-20, nono-1, nova-1, npp-8, nrd-1, nrde-3,
ntl-2.1, otub-4, panl-3, pbrm-1, phf-10, pig-1, pisy-1, pix-1, pkn-1, pola-1, pop-1, psf-3, R04E5.8, R09F10.3, rgs-7, rme-6, sam-4, sax-3, scc-1, sdc-1, sdn-1, sel-12, set-16, set-26, sex-1,
skr-21, snrp-200, sop-2, sor-1, spdl-1, src-1, sup-17, sur-2, swan-1, swsn-1, swsn-2.2, swsn-4, swsn-7, T07F8.4, T09B4.5, T19H12.2, T23C6.4, T23F11.4, T26C12.3, taf-12, taf-2, tag-266, tam-1, tba-1, tebp-2,
ten-1, toca-1, tol-1, top-2, tres-1, tsp-21, ulp-2, unc-101, unc-40, unc-61, unc-71, unc-84, unc-85, vab-1, vps-72, W04A8.1, W05H9.2, Y39G8B.2, Y47D3A.20, Y49A10A.2, Y57G11C.33, Y59C2A.3, Y69H2.7, zen-4, ZK484.3
